Gene set: ambiguous
Species: Homo sapiens
Database: Harmonizome dataset GeneRIF Biological Term Annotations
Set type: biological term
Association: gene-biological term associations from literature-supported statements describing functions of genes
Measurement: association by literature curation

Genes (20):
- BAP1 (BRCA1 associated deubiquitinase 1)
- BTD (biotinidase)
- CDKN2A (cyclin dependent kinase inhibitor 2A)
- CLU (clusterin)
- DMD (dystrophin)
- ERBB2 (erb-b2 receptor tyrosine kinase 2)
- GABRA1 (gamma-aminobutyric acid type A receptor subunit alpha1)
- GABRB1 (gamma-aminobutyric acid type A receptor subunit beta1)
- MIR199B (microRNA 199b)
- MIR221 (microRNA 221)
- MIR223 (microRNA 223)
- MIR23A (microRNA 23a)
- MIR27A (microRNA 27a)
- MTHFR (methylenetetrahydrofolate reductase)
- MTOR (mechanistic target of rapamycin kinase)
- NR5A1 (nuclear receptor subfamily 5 group A member 1)
- SLC6A4 (solute carrier family 6 member 4)
- SRD5A2 (steroid 5 alpha-reductase 2)
- SRY (sex determining region Y)
- TP53 (tumor protein p53)
